Organism: Homo sapiens
Source: Harmonizome dataset GAD Gene-Disease Associations
Set type: disease
Association: gene-disease associations curated from genetic association studies
Measurement: genetic association by data aggregation from genome-wide association and other genetic association studies

Genes (354):
IGF2BP1, TNF, CHUK, SCARA3, VEGFB, PON3, ABCG4, ITGB3, AGTR1, EFEMP1, NR1H2, BLVRA, NR3C1, AXL, SELENOS, CYP2E1, ATG9B, PRKAA1, PPARGC1A, ALOX5AP, ADORA2A, MMP3, SOD2, ALOX12, CACNA1H,
FOXO1, CD14, GCK, HNF4A, CCL2, OLFML2B, F2, SCARB1, DMPK, MTNR1B, IFNG, PPIA, CX3CR1, CYP2C9, MMP1, CAPN10, MRPL10, SOD1, INSIG2, AKT1, SELL, CD40LG, CAMLG, GRK4, GPX3,
GSTM5, IFNGR1, CAV2, DSCR10, MCPH1, MSR1, SREBF2, ACE, IFNGR2, CSF1, FEM1A, GCLM, CXCR2, INS, IL4, PCSK9, ABCA1, PLA2G7, PLEKHA1, PLAT, APOA2, IL1RN, LRP5, LCT, CXCR3,
ENOSF1, MERTK, FTO, VWF, IL13, C5, COL4A1, IKBKG, LTA4H, CAV1, LIPG, UCP2, SLC17A4, IGFBP2, APOA5, ADIPOR1, CDKN2B, GSTT1, PINX1, CRP, CETP, ADAM8, FEM1B, SLC2A4, IL12A,
TNFRSF1A, HMGCR, AMPD2, FBLN5, TYRO3, IL10, PON2, FGA, LTA, SERPINE1, PDGFC, HTRA1, ADAM33, ALDH2, LRP1, GPR132, ELN, IFNAR2, THBD, S1PR1, TONSL, FGG, CAT, PAX6, ICAM1,
SELP, CASP1, PON1, ADRB2, IL1A, ESR1, GSR, SREBF1, ALOX15, PRKAB2, ESR2, NR1H4, NPY, LMNA, MTRR, CBS, PPARA, CPE, INSR, VEGFA, PRKAA2, TLR7, APOE, GSTA4, P2RY1,
UCP3, PTGS1, GSTP1, CYP1A1, AGER, LPL, AGTR2, ADIPOQ, SERPINA1, ID3, S1PR2, CMA1, IGFBP1, EPHX2, AGT, PPARG, IGFBP3, VCAM1, GSTM1, NFKBIB, NFKB1, SERPINB1, KCNJ11, MTHFD1, TCN1,
IL1R2, IL18, PRKAG1, NFKBIA, ABCC1, SDC4, AMPD1, ECE1, LTB, APCS, MSH3, UCP1, EDNRA, NAT2, LDLR, LPA, CYP11B2, IL6, WWTR1, PPARD, APOC2, CCL11, EDN1, MS4A2, CSF3,
IGF1, GSTM3, NOD1, SDC2, ITGB1, LCAT, PRKAG2, ABCG1, SPP1, IRAK1, IGF2, SLC2A2, SCNN1A, ITGA6, RGS9BP, PDGFB, CD36, LIPC, IGF2-AS, SCAP, PLTP, IL12B, PTGS2, G6PC2, GJA4,
MASP2, IL1B, F5, SORCS1, F13A1, NOS3, TCN2, APOA1, GNB3, MPO, LAMA4, GCKR, MMP12, FCGR2A, CDKN2A, TGFB1, HMCN1, GSS, CANT1, SCNN1B, TLR4, CXCL8, WRN, CX3CL1, ADH1C,
APOA4, TGFB3, ABCA4, GCG, XK, SOD3, GSTM2, TPO, IGF2BP2, CTH, GAS6, PROC, PRKAB1, KCNK1, HMOX1, PDGFRA, SELE, PCK1, ITGA2, UTP20, UGT1A1, APOC3, HMOX2, MYO7A, CD40,
NOS1AP, F7, CSF2, F13B, MME, SELPLG, MMP9, GPX4, CXCL9, RGS2, ABCG5, TXN, ALOX5, SLC30A8, RGS9, OLR1, THBS4, TLR9, RETN, PRKAG3, IL1R1, AR, NFKB2, CXCL12, GSTO1,
CXCL10, MTR, NFE2L2, VKORC1, GSTM4, NPPA, CAPN5, THBS1, HFE, GCLC, NUMB, CFH, MMP8, ACTA1, ADORA2B, CDKAL1, PDGFA, MMP13, NFKBIE, TCF7L2, BHMT2, TNFRSF4, SCNN1G, SLC2A1, CPT1A,
C2, TP53, TGFB2, PDYN, THBS2, GP1BA, USF1, CEL, HLA-DRB1, C3, TNFRSF1B, PDE4D, TLR2, APOB, TNFAIP3, BHMT, TNFRSF10A, KCNK2, FGB, PECAM1, TIMP2, ERCC6, GNAS, MTHFR, IL2,
CYBA, MMP2, PTPN1, HHEX

Gene list: atherosclerosis
A thickening and loss of elasticity of the walls of ARTERIES that occurs with formation of ATHEROSCLEROTIC PLAQUES within the ARTERIAL INTIMA. (Experimental Factor Ontology, EFO_0003914)
